Organism: Homo sapiens
Source: Alliance of Genome Resources disease annotations
Evidence codes: IAGP association of genotype and phenotype

Associated genes (1):
- KPNA3 (karyopherin subunit alpha 3): implicated, IAGP

Disease: hereditary spastic paraplegia 88
A hereditary spastic paraplegia characterized by infantile or early childhood onset of lower limb spasticity that slowly progresses with variable severity that has material basis in heterozygous mutation in the KPNA3 gene on chromosome 13q14.2.
Identifier: DOID:0070457
Synonyms: autosomal dominant spastic paraplegia 88; SPG88
Parent terms: is a autosomal dominant disease; is a hereditary spastic paraplegia
